Factor: CIC (capicua transcriptional repressor)
Species: Homo sapiens
Database: ChIP-Atlas target genes
Method: ChIP-seq peaks within 1 kb of the transcription start site, averaged over public experiments; at most 1,000 genes are listed

Genes ranked by mean peak score (1000):
GPR3 DUSP4 PLK3 ETV4 SPRY4 ZDHHC5 ID1 EXT1 ZSWIM4 KMT5B PTPN9 PIP4K2B FOSL1 MAFG MAFF DUSP5 NBPF1 CDC14B ADO EPHA2 FOS RHOBTB1 SPRED2 PER2 GAGE2C
GAGE2B GAGE2A XKR7 PIBF1 DIS3 GAGE7 GAGE6 GAGE5 GAGE4 GAGE12I GAGE12F GAGE12B TM7SF3 DERA SCARB1 IL1RAP FBXL3 CLN5 TEX2 SNAP25 PGAM1 PDXDC1 NPY4R NINJ2 NEK3
ETV5 GRAMD1C CHAMP1 ARHGAP39 COMMD7 AIFM2 ASCC1 ANAPC16 SNX19 PAXBP1 YJU2 THOC3 FXN ARHGAP19 PDRG1 EDNRB RC3H2 CFAP58 CCDC88A TCF7L2 MMD SEPHS2 NCOA4 PPP1R3C MARCHF8
SLC25A12 RHEBL1 NSFL1C LRRC37A3 ACO1 PCDH9 AGAP9 TTPAL FAM204A FAM13C GFOD2 FBXW2 DYRK4 AGAP6 NOC3L GHITM CYB5R4 TRPC4AP ZNG1E HCRTR1 GPRC5A DPY19L4 CALB2 TSEN15 RALGAPB
AZIN1 AGAP4 WASHC2C UBE2V1 MCC ANKRD18B ABCC6 NF1 KRTAP2-4 C10orf53 KIF4B CLYBL NDFIP1 MT2A PRDM1 ANO2 CFAP43 RECQL GOLT1B LRP6 KCTD12 SGPL1 H3C15 H3C14 CEP55
ZNF658 HM13 TDG ERCC6 COG2 AMACR SLC68A1 ADNP USP4 SPATC1L LDHC SMARCB1 DNAJC25-GNG10 DNAJC25 TIGAR CHGB SQLE TBC1D31 PALM2AKAP2 RABL2B VPS4A NAE1 ERCC3 RNF135 NOTCH2NLC
RPAP2 GLMN CHUK FBXO10 STMND1 FEM1C DCP1B ADK TMEM71 PHF20L1 FANK1 COMMD6 STAMBPL1 RNLS ZNF384 POLR3E TP53RK ERLIN1 CD109 TNIP1 IQSEC3 ARRDC3 PELO ITGA1 CTNNBL1
VGF TMEM245 FERMT1 STPG4 SLX4IP ANK3 UROS BCCIP TET3 SMIM8 RGS9 DNAH8 ZNF202 RBMXL1 MCMDC2 KYAT3 OXR1 GPAM NUDT4B KLF12 ARHGEF7 PLSCR1 MZT1 BORA SLC25A16
PTGFR TEAD4 PTGIS PKIG SMNDC1 SMAD5 SFR1 PROS1 UGCG SAMHD1 NDUFAF6 MAPKAP1 IFT52 TMX4 EIF3F ANKAR ZFPM1 TNFSF13B CIMIP1 STEAP2 GPCPD1 EIF2S2 DYNLRB1 SPEF2 PTX3
PTPN20 ETHE1 ZNF441 TOP3B FGFBP3 PLAU GRAMD2B ERVMER34-1 PCTP LPCAT2 SNAPIN TFDP2 DEPDC1B UBXN2B DISP1 ZNF365 FAM149B1 ECD MYCBP2 KLHL1 KIF3B EIF2D TUBGCP3 PSMC5 FTSJ3
AP5S1 ZER1 VPS36 NIPSNAP1 MTF2 CHAF1A CBFB LEMD2 WFDC3 LONP2 DNTTIP1 BRD7 ABCC11 XPNPEP1 TMEM14A SULT6B1 RBM43 NEK5 DHRS12 CEBPZOS ANKRD31 AGO1 VAC14 TOMM34 ZNF334
TRMT6 SEC31B POTEH NOMO3 NOMO2 NCBP3 MCM8 MAEL FILIP1L DSCC1 SLC2A14 CLCC1 VSIR VAMP3 USP20 MATN2 C9orf78 PCNA NRBF2 CDS2 UBE2D1 CMTR2 SEC61G TNFAIP8 PCCA
ZNF32 SNPH PIK3R1 JMJD1C IL12A TICAM2 NUDT4 ENTPD7 PNPO CRACR2A PLCE1 CARS2 BTRC TMEM255B SF3A1 RMP64 COQ10A CCDC157 UNK HERC4 CDK5RAP1 RPL22 KCNH1 NIP7 COG8
TRIM44 KLF5 ELAC2 PLEKHM3 GTF2H2C_2 GTF2H2C ZDHHC16 TRIM14 KIAA1958 HIBADH EXOSC1 CPM HSDL2-AS1 ATPAF1 SUGT1 PSIP1 EPS8 DNAJC11 ZNF396 SMPDL3A PLPP3 STK4 POTEJ ATXN1L GORASP2
ZNF517 USF1 SRRD PANK1 MGST1 HPS4 EEF1AKMT2 DEPDC1 CTAGE15 ZFP69B PBRM1 H2BC21 H2AC21 H2AC20 GNL3 CLASP2 RNF139 PARS2 NOD1 KRTAP2-1 ALG6 ZNF239 TMC7 KMT2A STRBP
SPR PDE4DIP MT1X GEM ACTR5 LOC100287896 LIPT2 PTBP2 TNKS2 SLAIN1 MON2 BCKDHB TARS3 STX3 PRR16 RERG MCAT DTD1 LPIN2 LINS1 BPTF ASB7 FAM234B ESRRG ERCC4
BFSP1 PGBD2 INSL6 HPS1 STAC PEX5L LRP1B EIF5AL1 DMRTA1 ZNF823 RNASEH2B RELT POFUT1 PLAGL2 PACRGL GPRIN2 TJP2 BLMH UPF3A SNTB2 SH2B2 RUNX1 IQUB AP3M1 TPM1
H3C13 H2BC18 ARHGAP40 UHMK1 SLC9A8 SAMD8 PCBD2 PARP15 NIT2 ATP5F1A PTAR1 HEATR3 FDX1 ATP7B ALG11 VPS26A RFK SORBS1 SEC13 REXO4 GUF1 BLOC1S2 CMBL CDC14A C16orf95
DEPTOR ARFGEF2 GLG1 AOX1 WASHC5 PSKH1 NSMCE2 HACD4 FAM234A BCAP29 SP2 RRAS2 PDE4B CTNNB1 RNF115 POLR3C PMPCB PEX39 RAB5IF ACADS YEATS4 VPS13D NOL8 ELMO2 CENPP
ABL2 SLC35H1 SLC35B3 PREPL MAST2 CAMKMT CACUL1 BORCS5 TK2 TGFB2 STK38L STK33 SNX21 PAM C2CD5 C1QBP GNG10 ARHGEF39 TMEM106C SPPL2A RASSF4 MTRES1 CMAS TEX10 SUCLG1
ERBIN ATP6V1C1 ZDHHC21 TSPAN12 TOM1L1 PLCB1 DNM1L CEP15 SVEP1 SELENOI GOT2 RLIG1 ADGRF3 ZNF488 ZNF287 NUP160 NAGK MACROD2 DTX2 ALAD VPS13A SMIM12 SMIM10L1 PRH1-TAS2R14 NDUFA2
LRRD1 IK HORMAD2 CEP120 NOPCHAP1 ALG9 PKIA PET117 OLFML2A KAT14 TEX30 SPO11 ROPN1B NFATC2 HFM1 GTF3C5 DIDO1 DENND6A CNEP1R1 C10orf95 TMEM45A MALSU1 ZNG1C ZNF124 THUMPD2
NDUFAB1 MRTO4 MCU HDDC2 FBXO4 EMC1 DIMT1 TGM2 STX18 IPO9 EFCAB13 CDKN1B ALDH9A1 ZNF462 ZC3H6 TRIM4 SLC35D4 PPA1 OSMR FAM185A C9orf72 SLK ZBED11 DUX4 CTNNAL1
CRISPLD2 CNTRL C5 PDZD2 GRM5 DNAJB2 COMMD8 CD274 ATMIN FAM110B C1QTNF2 STARD3NL PLOD1 PCGF5 DRG1 DENND2B CFAP263 ZCCHC4 UBE2H SUMF1 SDR42E1 PARG IMPACT ALDH3A2 SERF1B
SERF1A RTKN2 NFASC OAT EMB TAF1B MICAL3 GTF2E2 FITM2 FAM151B CREB3L2 AGK TPMT TNFRSF1A MME LDB1 KDM1B GRK5 AVPI1 NR2C1 KCNQ5 GCN1 CALHM6 ZFYVE27 TMEM231
TDP2 RSPRY1 PSME3IP1 NOTCH2NLA INTS10 CEP63 ANAPC13 ACOT13 ZIC1 RAD50 GGACT CRLS1 FBXO48 ETFBKMT ERMP1 DNAAF9 APLF TULP3 STRN SMC5 SLC35F2 SHTN1 SGIP1 PTPRZ1 NF2
MANSC1 FBXW11 CDC42SE2 CCDC68 BAG2 ADD3 ZBTB26 YARS2 SAR1A FBXL7 DCT CCDC69 TTI1 SHOC1 RPRD1B GOPC ANO10 ABHD5 VWDE SPTAN1 MRPS35 LCA5 IGFBP6 CZIB SAXO1
ODAD2 AARD TTC4 TMEM225B STK31 NTAQ1 MT1E ITCH INPP5F SLC18B1 PKIB MOCS2 MLYCD FPGS EIF2AK4 TTC23L SPATA2 PTPDC1 NRROS ERRFI1 ENTPD4 ASNS UCHL3 TGFBI SREK1
PSTK NPC1 MON1A HORMAD1 ELAC1 PSAT1 ETV6 ASPH WNT5B USP30 SIKE1 PXT1 PRR20E PRR20D PRR20C PRR20B PRR20A MAST4 KCTD20 CBX1 TPCN1 RALY PIP4K2C MAP3K5 DRC10
GCNT1 PHAF1 BMAL2 TPX2 GGTA1 GCA CRH AP1G1 TFPI2 TBC1D4 HYDIN EVA1A ZNF18 ZFAND4 PGAP2 MYLK3 MOV10 MCCC2 KCNJ2 EDC4 ASCC2 UGGT2 SYNRG SNAP29 RNF24
PTBP3 PSMF1 PI4KA NDFIP2 HPS3 DNAJC10 CKAP2 CGN ACBD6 ZYG11B TBCCD1 SUZ12 SPATS1 SMC3 MINPP1 KHDC1 HSD17B4 FAM162A EPB41 ECSIT CDC37L1 MIX23 ATP5F1E ATOH7 ALDH5A1
ZFP1 SESN1 RHNO1 LSM11 KIAA0319 GCLM FOXM1 COQ9 CIAPIN1 ADGRL4 TASP1 SUCO SENP5 OLA1 NUP188 KIFBP DOLK AK2 TRIM37 TPH1 TOR1A TDRD3 SETMAR RTF2 RMDN1
NLE1 NEDD4L CPNE3 CHMP5 CH25H BAG1 ASPM ARHGEF37 ZNF627 TMBIM1 ELL2 COMT CLCN5 ATRN ANK2 WASF2 UBE2C STAU1 SDC4 MSRA MLF2 CTSC COPS6 CARMIL1 C8orf76
BCL2L1 ZNF337 USP33 SLC45A2 SHOC2 NOP2 KLHL9 C8orf88 BBIP1 ANTXR1 VAT1 RXYLT1 RASL11B PEX26 NPFFR1 MAL2 KRTAP4-2 KDM5A CHD1L CCDC77 SDCBP PANK2 LIG4 GTF2H2 GEMIN5
ENGASE CLTA ABHD13 ABCD3 ZNF77 ZDHHC7 USP46 SELENOS PRRC1 PKD2L2 PDHB OOEP NFIB LIPA HMCN1 CLXN DHRS7B CREG1 CA13 ANKRD54 SDF2L1 BCAT1 AUH TNFRSF10C SPRING1
RNFT2 PPP2R5D PIWIL1 PFDN4 MRS2 MKRN2 LSM5 FANCE EXO1 AVL9 ATAD2 APPL2 UBE2L3 RWDD3 RPS6 RFX3 RAI14 PITPNM3 LHPP EYA1 CLEC3B AGTR1 YBX3 TTLL4 TOR3A
TMEM106B STARD4 SLC19A2 ROBO1 RAD54B RAB5B PCOLCE2 NCOA3 MRAS FRA10AC1 CCDC117 ADSL XRN1 TXNDC15 MELK LRCH3 LHCGR HS1BP3 DIAPH3 ATP5MG ADRB2 TSPAN9 TRUB2 SZT2 MED8
KRTAP2-3 ISOC1 DHDDS COQ4 CHST10 TMSB10 RNF125 PSMD7 POLR1E PHACTR4 ITSN2 H2BC11 H2AC11 CRYBG3 CLTC CCSER2 TRIM32 SLC38A12 SLC44A1 PSKH2 OTUD7B NAT9 MEF2C HACL1 DDAH1
CUTC COX15 CLTCL1 BTD ASTN2 ADIPOR2 TCTN1 RBM18 NOTCH2 NLGN1 MRRF INTS8 CDC14C TRPM6 TACC1 SLTM NT5C2 KANK1 INPP5B HTR1D FOXK2 DNAL4 DAG1 ATIC ARHGAP29
ARF4 WDFY2 TXNRD3 CDC50A TMEM222 SLC25A11 SH2D3C RNF167 RAB11B POPDC3 PON2 PANX1 MTHFS HLA-DPA1 EVI5 EPRS1 CCDC112 VWA2 POLE4 FAM111A ETNK1 ZNF483 ZFP64 NET1 CEP126
